Organism: Homo sapiens
Source: Probes & Drugs

Targets (4):
- PADI1 (peptidyl arginine deiminase 1): biochemical pActivity 4.47
- PADI2 (peptidyl arginine deiminase 2): biochemical pActivity 4.66
- PADI3 (peptidyl arginine deiminase 3): biochemical pActivity 5.27
- PADI4 (peptidyl arginine deiminase 4): biochemical pActivity 4.55

Compound: PD128363
